Gastric Ulcer
Homo sapiens, Enrichr library GeDiPNet 2023

Set type: genes associated with a disease
Resource: http://gedipnet.bicnirrh.res.in/

Genes (26):
- CAT (catalase)
- ABO (ABO, alpha 1-3-N-acetylgalactosaminyltransferase and alpha 1-3-galactosyltransferase)
- TNF (tumor necrosis factor)
- MMP9 (matrix metallopeptidase 9)
- ERGIC1 (endoplasmic reticulum-golgi intermediate compartment 1)
- CISD2 (CDGSH iron sulfur domain 2)
- NOS2 (nitric oxide synthase 2)
- EGF (epidermal growth factor)
- EPO (erythropoietin)
- IAPP (islet amyloid polypeptide)
- NOS3 (nitric oxide synthase 3)
- ARID1B (AT-rich interaction domain 1B)
- GHRL (ghrelin and obestatin prepropeptide)
- VGF (VGF nerve growth factor inducible)
- PLA2G4A (phospholipase A2 group IVA)
- LEP (leptin)
- WFS1 (wolframin ER transmembrane glycoprotein)
- IL1B (interleukin 1 beta)
- TGFB1 (transforming growth factor beta 1)
- CCK (cholecystokinin)
- VEGFA (vascular endothelial growth factor A)
- PTGS1 (prostaglandin-endoperoxide synthase 1)
- PSCA (prostate stem cell antigen)
- ADM (adrenomedullin)
- PTGS2 (prostaglandin-endoperoxide synthase 2)
- NRG1 (neuregulin 1)
